Organism: Caenorhabditis elegans
Source: Alliance of Genome Resources disease annotations
Evidence codes: IEA electronic annotation

Associated genes (1):
- ceh-43 (Homeobox domain-containing protein;Homeobox protein ceh-43): implicated via orthology, IEA based on DLX5 (Hsa), Dlx5 (Mmu), Dlx6 (Mmu)

Disease: split hand-foot malformation 1
A split-hand/foot malformation that has material basis in contiguous gene mutations caused by deletion, duplication, or rearrangement of chromosome 7q21.3 involving the DSS1, DLX5, and DLX6 genes and possible regulatory elements in the region.
Identifier: DOID:0090021
Synonyms: DLX6-RELATED CONDITION; SHFD1; SHFM1; SHSF1; split-hand/foot malformation 1 with or without deafness; split hand foot deformity 1
Parent terms: is a autosomal dominant disease; is a split hand-foot malformation
